CAFFEIC ACID PHENETHYL ESTER
Homo sapiens, Probes & Drugs

Targets (39):
- AKR1B1 (aldo-keto reductase family 1 member B): biochemical pActivity 6.24; cellular pActivity 5.45
- AKR1B10 (aldo-keto reductase family 1 member B10): biochemical pActivity 7.1; cellular pActivity 6.41
- AKR1C1 (aldo-keto reductase family 1 member C1): biochemical pActivity 4.89; cellular pActivity 4.53
- AKR1C2 (aldo-keto reductase family 1 member C2): biochemical pActivity 5.22; cellular pActivity 4.59
- AKR1C3 (aldo-keto reductase family 1 member C3): cellular pActivity 5.6
- AKR1C4 (aldo-keto reductase family 1 member C4): biochemical pActivity 5.64; cellular pActivity 5.08
- ALDH1A1 (aldehyde dehydrogenase 1 family member A1): biochemical pActivity 4.5
- ALOX12 (arachidonate 12-lipoxygenase, 12S type): biochemical pActivity 4.55
- ALOX15 (arachidonate 15-lipoxygenase): biochemical pActivity 6.6
- ALOX5 (arachidonate 5-lipoxygenase): cellular pActivity 6.01
- APP (amyloid beta precursor protein): biochemical pActivity 5.08
- BLM (BLM RecQ like helicase): biochemical pActivity 4.55
- CACNA1C (calcium voltage-gated channel subunit alpha1 C): cellular pActivity 5.96
- CYP3A4 (cytochrome P450 family 3 subfamily A member 4): biochemical pActivity 4.5
- EGFR (epidermal growth factor receptor): cellular pActivity 6.0
- ERBB2 (erb-b2 receptor tyrosine kinase 2): cellular pActivity 5.88
- ESR1 (estrogen receptor 1): cellular pActivity 5.38
- FBXO3 (F-box protein 3): biochemical pActivity 4.78
- FFP: biochemical pActivity 4.25
- FTL (ferritin light chain): biochemical pActivity 4.6
- FYN (FYN proto-oncogene, Src family tyrosine kinase): cellular pActivity 5.38
- GMNN (geminin DNA replication inhibitor): biochemical pActivity 5.35
- HPGD (15-hydroxyprostaglandin dehydrogenase): biochemical pActivity 4.62
- HSD17B10 (hydroxysteroid 17-beta dehydrogenase 10): biochemical pActivity 4.7
- KDM4E (lysine demethylase 4E): biochemical pActivity 4.65
- KMT2A (lysine methyltransferase 2A): biochemical pActivity 4.75
- LCK (LCK proto-oncogene, Src family tyrosine kinase): cellular pActivity 5.54
- LMNA (lamin A/C): biochemical pActivity 5.4
- MAPK1 (mitogen-activated protein kinase 1): biochemical pActivity 6.16
- MAPT (microtubule associated protein tau): biochemical pActivity 5.03
- MEN1 (menin 1): biochemical pActivity 4.75
- MTOR (mechanistic target of rapamycin kinase): cellular pActivity 5.48
- PMP22 (peripheral myelin protein 22): biochemical pActivity 4.42
- PTGS1 (prostaglandin-endoperoxide synthase 1): biochemical pActivity 4.24; cellular pActivity 6.08
- PTGS2 (prostaglandin-endoperoxide synthase 2): biochemical pActivity 4.09
- RORC (RAR related orphan receptor C): biochemical pActivity 5.0
- SLC6A2 (solute carrier family 6 member 2): cellular pActivity 5.42
- SMN1 (survival of motor neuron 1, telomeric): biochemical pActivity 4.78
- TTR (transthyretin): biochemical pActivity 5.07
